Organism: Schizosaccharomyces pombe
Source: Gene Ontology annotations
Aspect: biological process
Evidence codes: ISO sequence orthology

Genes annotated directly (1):
- dld2 (D-lactate dehydrogenase): involved in, ISO

GO term: lactate catabolic process
The chemical reactions and pathways resulting in the breakdown of lactate.
Identifier: GO:1903457
Synonyms: lactate breakdown; lactate catabolism; lactate degradation
Parent terms: is a lactate metabolic process; is a monocarboxylic acid catabolic process
